Organism: Homo sapiens
Source: DoRothEA, low-confidence levels D and E
Confidence scale: A (highest, curated) to E (lowest, predicted from motifs or co-expression)

Confidence E, positive mode of regulation (280):
AACS, AASDHPPT, ABCA1, ABCA5, ABI1, ACACA, ADAM32, ADGRB3, ADGRL3, AKR1C3, ALAS2, ALDH1A2, ALS2CL, ANKAR, ANKHD1, ANKRD17, ARHGAP42, ARSB, ASCL4, ATF7IP, ATP6V0A1, ATP6V1B2, ATXN3L, BABAM2, BEND7,
BNIP3L, BOC, BRWD1, BTNL8, C12orf56, C18orf54, C1orf52, CACNA1C, CAPS2, CAST, CC2D1B, CCDC112, CCDC140, CCDC150, CD3G, CD6, CDC14A, CDC42BPA, CDYL, CFAP70, CHMP3, CLDN20, CLLU1, CMTM7, CNBD2,
COL21A1, COQ5, CR2, CRACD, CRAT, CRISP1, CSMD3, CSRNP3, CTNNA2, CUL1, CUL4B, CXorf51B, CYP20A1, CYP2D6, CYP2D7, DAB1, DAD1, DDI2, DEFB107B, DGAT2L6, DHX38, DMD, DSG1, EFCAB6, EMB,
EPB41, EPHX4, ERGIC1, ERI3, FAM120A, FAM135B, FAM149A, FAM162A, FAM163B, FAM193B, FAM20A, FAM217A, FAM229B, FASTKD2, FBF1, FBXO4, FMN2, FREY1, FTHL17, FYN, GGT1, GJB6, GNG2, GOLGB1, GPR19,
GRAMD2A, GYS2, GZMK, HADHB, HAS1, HGD, HOXA9, ICA1L, IDE, IFI6, IFNA5, IFT57, IGSF21, IL17F, IL18RAP, IL6ST, INIP, IQGAP2, KDM4E, KIAA0319, KIFC1, KLHL2, KRT28, LAIR1, LCA5L,
LCP1, LGALS9, LGALS9B, LGALS9C, LPO, LRCH3, MAP2, MAPT, MBNL2, MCMDC2, MCTS1, MDH1B, MEI1, MELK, MFF, MFN1, MIX23, MRAS, MRLN, MROH9, MSN, MTUS1, MYH15, MYO18B, NAV2,
NDST1, NDUFS1, NEBL, NIN, NLRC4, NLRC5, NLRP4, NSUN6, NUP50, NUP93, OPRM1, OR5J2, OR5M11, OR7A10, OR8H1, ORC3, OTC, OVCH2, PACRG, PALMD, PARP14, PCLO, PCNX4, PDCD1, PDPN,
PFKFB1, PIEZO2, PKP2, PLEKHB2, PLP1, PLS3, POLN, PPFIA1, PPP1R21, PPT1, PRKAG1, PRL, PTPN20, RAB41, RABGGTB, RADX, RANGAP1, RAPGEF4, RBBP5, RFX7, RGS21, RNF220, ROBO2, RPTN, RXRG,
SAMSN1, SCAPER, SCN11A, SDCCAG8, SERPINB11, SETD5, SHC4, SHISA5, SHROOM2, SIGLECL1, SIK3, SIKE1, SIPA1, SLAIN1, SLC24A5, SLC25A30, SLC26A7, SLC36A1, SLC3A2, SLC45A4, SLC4A8, SLC6A13, SOWAHA, SPINT3, SPTY2D1,
ST13, ST3GAL5, STARD9, STK31, SUMF2, SYNE1, SYNE2, SYTL2, SYTL4, TADA2A, TAL2, TCEANC, THPO, TIAL1, TIMMDC1, TLK1, TLL2, TLR3, TMEM260, TMEM266, TMEM45A, TMOD3, TNN, TOX2, TRAPPC6B,
TRIM51, TRMT1L, TRPM8, TSBP1, TTC21B, TTN, UBAC2, UGT1A5, UPF2, USP34, USP40, UTP15, VRK2, VSNL1, WDPCP, WFDC10B, YLPM1, YY1AP1, ZBTB20, ZDHHC7, ZFP36L1, ZKSCAN7, ZNF106, ZNF189, ZNF260,
ZNF280C, ZNF563, ZNF678, ZNF827, ZYG11B

Transcription factor: BHLHE23 (basic helix-loop-helix family member e23)
